Organism: Macaca mulatta
Source: Gene Ontology annotations
Aspect: biological process
Evidence codes: IEA electronic annotation; ISS sequence or structural similarity

Genes annotated directly (1):
- SOX9 (SRY-box transcription factor 9): involved in, IEA; ISS

Genes annotated directly: involved in, IEA (12):
AGT, GDNF, GREM1, HOXB7, LGR4, LHX1, NOG, SIX1, SIX4, SMO, SOX8, VEGFA

GO term: positive regulation of branching involved in ureteric bud morphogenesis
Any process that increases the rate, frequency or extent of branching involved in ureteric bud morphogenesis, the process in which the branching structure of the ureteric bud is generated and organized. The ureteric bud is an epithelial tube that grows out from the metanephric duct. The bud elongates and branches to give rise to the ureter and kidney collecting tubules.
Identifier: GO:0090190
Parent terms: is a positive regulation of multicellular organismal process; is a regulation of branching involved in ureteric bud morphogenesis; is a positive regulation of morphogenesis of an epithelium
Regulates: positively regulates branching involved in ureteric bud morphogenesis
